osteonecrosis
Rattus norvegicus, Alliance of Genome Resources disease annotations

An ischemic bone disease that results in necrosis located in bone.

Identifier: DOID:10159
Synonyms: aseptic necrosis; aseptic necrosis of bone; avascular necrosis of bone; bone aseptic necrosis; bone avascular necrosis; bone necroses
Parent terms: is a ischemic bone disease; is a Necrosis
Child terms with annotated genes: Femur Head Necrosis (1)
Evidence codes: IEA electronic annotation; IEP expression pattern; IMP mutant phenotype

Associated genes (27):
- A2m (alpha-2-macroglobulin): marker, IEP PMID:20579363
- Abcb1a (ATP binding cassette subfamily B member 1A): implicated via orthology, IEA based on ABCB1 (Hsa)
- Abcb1b (ATP-binding cassette, sub-family B member 1B): implicated via orthology, IEA based on ABCB1 (Hsa)
- Anxa2 (annexin A2): implicated via orthology, IEA based on ANXA2 (Hsa)
- Cat (catalase): implicated via orthology, IEA based on CAT (Hsa)
- Col1a1 (collagen type I alpha 1 chain): implicated via orthology, IEA based on COL1A1 (Hsa)
- Col2a1 (collagen type II alpha 1 chain): marker, IEP PMID:20579363 | implicated via orthology, IEA based on COL2A1 (Hsa)
- F2 (coagulation factor II, thrombin): implicated via orthology, IEA based on F2 (Hsa)
- F5 (coagulation factor V): implicated via orthology, IEA based on F5 (Hsa)
- Gstm1 (glutathione S-transferase mu 1): implicated via orthology, IEA based on GSTM1 (Hsa)
- Gstm2 (glutathione S-transferase mu 2): implicated via orthology, IEA based on GSTM1 (Hsa)
- Gstt1 (glutathione S-transferase theta 1): implicated via orthology, IEA based on GSTT1 (Hsa)
- Hif1a (hypoxia inducible factor 1 subunit alpha): marker, IEP PMID:26261616
- Il23r (interleukin 23 receptor): implicated via orthology, IEA based on IL23R (Hsa)
- Lrp5 (LDL receptor related protein 5): marker, IEP PMID:24510055
- Mia (MIA SH3 domain containing): marker, IEP PMID:20579363
- Mir23a (microRNA 23a): implicated, IMP PMID:29039554
- Mthfr (methylenetetrahydrofolate reductase): implicated via orthology, IEA based on MTHFR (Hsa)
- Nos3 (nitric oxide synthase 3): implicated via orthology, IEA based on NOS3 (Hsa)
- Plat (plasminogen activator, tissue type): implicated via orthology, IEA based on PLAT (Hsa)
- Plg (plasminogen): marker via orthology, IEA based on PLG (Hsa)
- Proc (protein C, inactivator of coagulation factors Va and VIIIa): marker via orthology, IEA based on PROC (Hsa)
- Runx2 (RUNX family transcription factor 2): implicated via orthology, IEA based on RUNX2 (Hsa)
- Serpinc1 (serpin family C member 1): marker via orthology, IEA based on SERPINC1 (Hsa)
- Tfpi (tissue factor pathway inhibitor): marker, IEP PMID:23063054 | implicated via orthology, IEA based on TFPI (Hsa)
- Trpv4 (transient receptor potential cation channel, subfamily V, member 4): implicated via orthology, IEA based on TRPV4 (Hsa)
- Vwf (von Willebrand factor): marker via orthology, IEA based on VWF (Hsa)
